nonparenchymal liver cell
Homo sapiens, TISSUES (Jensen lab), knowledge channel; confidence from 1 to 5

Hepatocytes may constitute 60 to 80 % of the mass of the liver tissue. The remaining tissue is made up of non-parenchymal cells such as sinusoidal endothelial cells, hepatic stellate cells, Kupffer cells and blood cells.

Identifier: BTO:0005265
Parent terms: part of liver
Child terms with annotated genes: hepatic stellate cell (1)
Aspect: BrendaTissueOBO

Genes annotated directly (1):
- KLF6 (KLF transcription factor 6): confidence 4, UniProtKB-RC
